Organism: Sus scrofa
Source: Gene Ontology annotations
Aspect: biological process
Evidence codes: IBA biological aspect of ancestor; IEA electronic annotation

Genes annotated directly (3):
- DRD2 (dopamine receptor D2): involved in, IEA; IBA
- DRD3 (dopamine receptor D3): involved in, IEA; IBA
- DRD4 (dopamine receptor D4): involved in, IEA

GO term: adenylate cyclase-inhibiting dopamine receptor signaling pathway
An adenylate cyclase-inhibiting G protein-coupled receptor signaling pathway initiated by dopamine binding to its receptor, and ending with the regulation of a downstream cellular process.
Identifier: GO:0007195
Synonyms: dopamine receptor, adenylate cyclase inhibiting pathway; dopamine receptor, adenylyl cyclase inhibiting pathway; inhibition of adenylate cyclase activity by dopamine receptor signalling pathway
Parent terms: is a adenylate cyclase-inhibiting G protein-coupled receptor signaling pathway; is a G protein-coupled dopamine receptor signaling pathway
